Organism: Homo sapiens
Source: DSigDB
Evidence: approved drug, ChEMBL activity

Targets (4):
- EHMT2 (euchromatic histone lysine methyltransferase 2): Potency 22387.2 nM
- RARA (retinoic acid receptor alpha)
- RXRA (retinoid X receptor alpha)
- VDR (vitamin D receptor): Potency 44668.4 nM; Potency 56234.1 nM

Compound: Alitretinoin
